microRNA set: Yme1l1
Species: Mus musculus
Database: miEAA, miRTarBase mature

microRNAs (4):
- mmu-miR-205-5p
- mmu-miR-3066-5p
- mmu-miR-380-5p
- mmu-miR-712-5p
